Organism: Homo sapiens
Source: Harmonizome dataset COMPARTMENTS Text-mining Protein Localization Evidence Scores
Set type: cellular component
Association: protein-cellular component associations from automated text-mining of biomedical literature
Measurement: association by text-mining

Genes (234):
RAB1A, TRAPPC9, TRAPPC10, TRAPPC2, LMAN1, TRIP11, STX5, GOLIM4, TRAPPC8, GOLGA2, TRAPPC6B, GOLPH3, TGOLN2, TRAPPC6A, TRAPPC11, TRAPPC2L, USO1, TRAPPC4, GORASP2, GOSR2, YIPF3, HOOK3, KDELR1, SLC35H1, TRAPPC12,
TRAPPC3L, ZFPL1, SYS1, PLEKHA8, ENGASE, ERGIC2, BLZF1, GOLGA5, AZIN1, LMAN2, SERPINH1, TAMALIN, PDE4DIP, BET1, KDELR2, ARF1, TRAPPC3, COPG1, COG3, RAB1B, RAB3IL1, CYTH1, HLA-B, CANX, RAB24,
CALR, MAN1B1, RAB2A, YKT6, PHTF1, SCYL1, NSF, ATL1, YIF1A, GRIP1, NUCB1, EXT2, ATL2, GBP3, SPATA4, YIPF4, RABAC1, TAPBPL, ULBP1, GOSR1, VAMP7, SI, SEC24B, STX18, SCFD1,
RAB30, MGAT4C, NAPA, DDHD2, ERP44, COPZ2, CBLN3, MAN1A1, CDKN2A, CBLN4, GBF1, SLC35C1, AP1G2, COPG2, CCDC88C, GALNT1, SLC30A7, FURIN, APBA2, FUT9, ARF4, GALNT12, SURF4, GOLM1, ALG12,
RER1, EXT1, XYLT2, STX6, ULBP3, CBLN2, YIPF5, GLRXP3, SPN, PITX1, GNL1, PCSK5, M6PR, PDCD10, TMED2, NOSIP, RETREG1, ST3GAL5, TPPP, SLAMF6, USE1, DPP4, P4HB, RAB33B, COPB2,
KLC2, STK24, XYLT1, COPZ1, CORO7, PSEN1, EFHD2, KLRK1, HYDIN, COPE, PCSK7, MIA3, B4GALT2, B4GALT3, EML4, BCAP31, LAMP1, RPS25, WHAMM, EVPL, SNRPD2, RAB8A, SEC16A, RAB12, VPS33B,
RAB31, LGALS4, AP1G1, B4GALT5, NAPG, ARFGAP3, ARFRP1, CLGN, VPS8, ENTPD5, MOCS2, KLC3, CLDN2, UGCG, ULBP2, APBA3, APOB, CD3D, FTCD, RAB22A, KCNA6, COG7, GRID2, AKAP9, FABP2,
GDI1, CD3G, MAL2, RAP2B, ARFGAP2, SAR1A, ARF3, MAN2A1, RAB23, B2M, GLTP, NDST1, EBAG9, RPN2, NAGPA, IL9, STX17, ALPG, ALPL, ALPP, DNPH1, DHCR24, RCE1, TMED10, COPB1,
CRTAP, CAV1, RGS19, FKRP, CCDC88A, P3H1, LGALS7, KIF5C, MBTPS1, ITCH, CBLN1, ULK1, NOTO, MICB, B4GALNT2, ARPC3, IFIT1, TAPBP, CLN6, ADGRL1, PAFAH1B1, GOLGA4, RAB35, NFAT5, COG1,
B4GALT1, GH2, GOLGA3, SERPINB1, NRAS, STX16, MGAT5, SNX2, CLASP2

Gene list: cis-golgi network
The network of interconnected tubular and cisternal structures located at the convex side of the Golgi apparatus, which abuts the endoplasmic reticulum. (Gene Ontology, GO_0005801)
